Organism: Rattus norvegicus
Source: Gene Ontology annotations
Aspect: biological process
Evidence codes: ISO sequence orthology

Genes annotated directly (3):
- Adipoq (adiponectin, C1Q and collagen domain containing): involved in, ISO
- Apoa2 (apolipoprotein A2): involved in, ISO
- Apoc3 (apolipoprotein C3): involved in, ISO

GO term: negative regulation of cholesterol import
Any process that decreases the rate, frequency or extent of cholesterol import. Cholesterol import is the directed movement of cholesterol into a cell or organelle.
Identifier: GO:0060621
Parent terms: is a negative regulation of cholesterol transport; is a regulation of cholesterol import
Regulates: negatively regulates cholesterol import
